prosomere 2
Mus musculus, Enrichr library Allen Brain Atlas

Set type: genes expressed above or below the brain average in a brain structure
Resource: http://www.brain-map.org/

Up-regulated or higher (301):
Abca9 Abhd12b Acsl3 Adamts15 Adamts19 Adarb1 Adarb2 Adgra1 Adgrf5 Adra2b Afap1 Agfg1 AIM1 Amotl1 Anapc7 Ankrd34c Apbb2 Arl3 Arsj Atp10a Atp11c Avpi1 Axin2 B4galt5 Bloc1s1
Bok C1ORF95 C2ORF88 C9ORF142 Cacna1c Cacna1g Cacnb2 Cacng5 Camk1d Capn10 Cbln4 Ccdc134 Ccdc136 Cdhr4 Cdyl Cemip2 Ces5a Chml Chrna4 Chrnb2 Chrnb3 Chst10 Chst2 Chst8 Clmn
Clvs2 Cnksr3 Cntn4 Crb1 Creg1 Crlf1 Crybb3 Ctnnb1 Ctnnbip1 Ctnnd1 Ctrc Cwh43 Cxcl5 Cyp7b1 Dagla Dcakd Ddah1 Cit Dipk1c Dnaaf19 Drd3 Dsp Elmo1 Eml1 Eml3
Entrep1 Epha1 Epn3 Epo Ero1b Esyt2 Extl3 F2r Fabp1 Fah Fam110b Fam20c Far2 Fem1c Fgf16 Fhdc1 Fign Flnb Fras1 Fryl Gabbr2 Gabra4 Gabrd Galnt17 Gbe1
Gbx2 Rgs16 Gdf11 Gdpd5 Gjc1 Glipr2 Glrx2 Gpc1 Gpr12 Gpr151 Gpr153 Gpr4 Grid2ip Grk5 Grm1 Gss Gsto2 Gtf2ird1 Hrh3 Iah1 Id4 Ifnb1 Ift57 Il9r Inpp4b
Inpp5a Insl6 Irag1 Irf8 Iyd Kcna4 Kcnc2 Kcnip4 Kcnj12 Kcnj9 Kcnq3 KIAA1804 Kitl Klk10 Krt18 L1cam Lamc3 Lamp2 Nrl Lef1 LHFP Lrrc3b Lrrtm1 Lrtm2 Lss
Lypd6 Maob Gckr Marco Mcub Mical2 Mif4gd Mrps28 Myo1b Myo5c Nek1 Nin Nkd1 Npr1 Nrip3 Nt5dc3 Ntng1 Nup37 Ogfrl1 Ogg1 Olr1 Opn3 Oprm1 Or14j1 Or52b4
Osbpl3 Osbpl5 Pakap Palld Pappa2 Paqr8 Pde7b Pdp1 Phactr2 Phactr4 Pkp2 Plcb4 Plekha7 Plekhg1 Pmvk Pou5f2 Ppard Ppp2r5d Ppp4r4 Prc1 Prkcd Prkch Prkcq Prkg2 Prox1
Pstpip1 Ptpn3 Ptpn4 Ptpn7 Ptprj Rab37 Rab3c Rab4a Ramp3 Rasl11a Raver2 Rbfox1 Rell1 Retreg1 Rev1 Rgs8 Rhobtb3 Rhou Rims2 Rims3 Rora Rorb Rrad Rreb1 Rttn
Samd5 Sash1 Scai Scube2 Sdk2 Secisbp2l Sema6a Septin10 Setd7 Sh3d19 Shank3 Shc1 Shc3 Shisa6 Shisa9 Shisal1 Slc11a1 Slc23a2 Slc25a37 Slc29a1 SLC35E2B SLCO1B3 Slitrk6 Snx29 Snx31
Socs6 Spock3 Sptlc2 Srgap1 St3gal4 Surf6 Syt9 Tafa4 Tanc1 Tbc1d25 Tbck Tcf7l2 Tdo2 Tecta Tekt5 Th Themis Tiam1 Timp3 Tlcd4 Tln2 Tlr9 Tmem131 Tmem163 Tmem41a
Tmprss3 Tnnt1 Tpd52l1 Trit1 Trpc3 Trpm6 Trps1 Trpv4 Tspan14 Tspan33 Ttc19 Unc5c Uros Vangl1 Vav3 Wnk2 Xylt2 Ybey Zap70 Zdhhc22 Zfhx3 Zfp423 Zfp579 Zfp804a Zic1
Zmat4

Down-regulated or lower (300):
Abhd11, Abtb2, Adam19, Adam33, Adamtsl5, Adcy3, Adgrl2, Adra1a, Afdn, Agtr1a, AKR1C3, Alcam, AMELY, Ankrd28, Ankrd35, Apln, Apoc2, Aqp2, Arhgap26, Arhgdig, Arhgef12, Arnt2, Asb5, Asphd2, Tat,
Atmin, Atp2b4, Aurkc, B4galt6, Bach1, Bcr, Bean1, Best2, Birc5, Bmp3, Brd8, Btk, C10ORF71, C12ORF43, C17ORF62, C19ORF44, C19ORF60, Capza3, Cblc, Ccdc83, Cckbr, Ccl2, Ccr6, Cd3e, Cd80,
Cdh18, Cdk2ap1, Cdk5, Cdkn1a, Cdkn2b, Cdx2, Cfap68, Chek1, Chrm4, Cldn9, Cldnd1, Clec12a, Clip4, Cmtm3, Cmtm4, Cnr1, Coil, Col23a1, Col6a1, Coq4, Crh, Crhbp, Crhr1, Ctf1, CYP4F8,
Cyp7a1, Ddah2, Dennd3, Dhcr7, Dhh, Dip2c, Dlx1, Dlx2, Dnajb12, Dnd1, Dok5, Dop1b, Gpt, Dpf2, Dpysl4, Emx1, Entpd6, Erap1, Etv6, F7, FAM205A, Fbln2, Fgfrl1, Fhl5, Fosl1,
Fosl2, Foxb1, Foxd3, Fscn2, Fundc1, Gab2, Gad1, Gadd45b, Garin5a, Gfus, Gjd2, Glcci1, Gmfb, Gmip, Gng11, Golga7b, Gpr45, Gpr85, Greb1l, Grpr, Gtf2h2, Hand1, Hcn1, Hlcs, Hoxc13,
Hoxd8, Hpcal1, Hrh1, Hsd17b11, Hspa14, Htr1a, Htr1b, Htr2a, Htra1, Ido1, Ift74, Igfbp6, Ihh, Il11ra1, Il20ra, Il2rb, Impa2, Insyn2a, Ints7, Iqsec3, Irgc, Itfg1, Itga10, Itpkc, Katnal2,
Kcna3, Kcna5, Kcnc4, Kcnk13, Kcnt1, Kcnv2, KIAA0895, KIAA1462, Kifc1, LGALS9B, Lgr5, Lhx4, Lias, Lmo2, Ly9, Mab21l1, Mapre1, Mc4r, Mcm3ap, Mcrip2, Mest, Mlc1, Mmp9, Mgat2, Mrps6,
Msrb2, Nagk, Ndst3, Negr1, Ngef, Nherf4, Npffr2, Nsmce1, Nuak1, Nucb1, Nudt16, Nynrin, Omg, Onecut2, Parm1, Pax9, Pcdh7, Pcsk1, Pctp, Penk, Pfdn1, Pfkfb3, Pfkfb4, Pgd, Pgr,
Phactr1, Pid1, Pigp, PIH1D3, Pkig, Pkn1, Plscr4, Ccn3, Ppp1r7, Prelid3a, Rax, Prmt9, Prss22, Ptch1, Ptger4, Ptpru, Pxn, Radil, Rapgef4, Rasgef1c, Rcan1, Reln, Rgs10, Rhbdf1, Rhbdf2,
Rhoq, Rnf40, Rpap1, Rps12, Rps19, Rragb, Rtl5, Ryk, S100a10, S1pr1, Scamp3, Scg3, Sema3a, Sla, Serpini1, Sfrp1, Sgcd, Sh2d1b1, Shh, Slamf7, Slc19a2, Slc22a5, Slc26a8, Slc27a2, Slc32a1,
Slc35b2, Slc35f5, Slc5a3, Slc6a1, Slc6a6, Slc7a5, Slc9a5, Slc9a6, Smg5, Snrnp27, Soat2, Acat2, Sorcs1, Sox5, Spag1, Srgap3, Ssbp2, Ssh2, Stk40, Stx19, Syt12, Sytl5, TAS2R7, Tbx3, Terf1, Tex22,
Tfap2b, Tgif2lx1, Thtpa, Tmcc2, Tmem125, Tmem218, Tmem44, Tnpo1, Tomm70a, Tpbg, Traf7, Trappc2l, Trpc5, Tulp4, Uncx, Uso1, Usp25, Utrn, Vkorc1l1, Washc1, Zdhhc13, Zfp24, Zfp516, Zfp654
